# liver cirrhosis, alcoholic; pancreatitis, alcoholic

Organism: Homo sapiens
Source: Harmonizome dataset GAD Gene-Disease Associations
Set type: disease
Association: gene-disease associations curated from genetic association studies
Measurement: genetic association by data aggregation from genome-wide association and other genetic association studies

disease cluster belonging to disease group unknown (Genetic Association Database)

Genes (7):
ADH1B, ADH1C, ALDH2, APOE, CYP2E1, GSTM1, GSTT1
